Organism: Candidozyma auris
Source: Gene Ontology annotations
Aspect: biological process
Evidence codes: IEA electronic annotation

Genes annotated directly (2):
- B9J08_000510: acts upstream of or within, IEA
- RHO1 (Rho family GTPase RHO1): acts upstream of or within, IEA

GO term: positive regulation of regulation of ascospore wall (1->3)-beta-D-glucan biosynthetic process
Any process that activates or increases the frequency, rate or extent of ascospore wall (1->3)-beta-D-glucan biosynthetic process.
Identifier: GO:0140748
Parent terms: is a regulation of ascospore wall (1->3)-beta-D-glucan biosynthetic process; is a positive regulation of (1->3)-beta-D-glucan biosynthetic process; is a positive regulation of cell cycle process; is a positive regulation of reproductive process
Regulates: positively regulates ascospore wall (1->3)-beta-D-glucan biosynthetic process
